# Purine ribonucleoside monophosphate biosynthesis

Organism: Homo sapiens
Source: Harmonizome dataset Reactome Pathways
Set type: pathway
Association: protein-pathway associations from curated pathways
Measurement: association by literature curation

The chemical reactions and pathways resulting in the formation of purine ribonucleoside monophosphate, a compound consisting of a purine base linked to a ribose sugar esterified with phosphate on the sugar. (Gene Ontology, GO_0009168)

Genes (11):
- ADSL (adenylosuccinate lyase)
- ADSS1 (adenylosuccinate synthase 1)
- ADSS2 (adenylosuccinate synthase 2)
- ATIC (5-aminoimidazole-4-carboxamide ribonucleotide formyltransferase/IMP cyclohydrolase)
- GART (phosphoribosylglycinamide formyltransferase, phosphoribosylglycinamide synthetase, phosphoribosylaminoimidazole synthetase)
- GMPS (guanosine monophosphate synthase)
- IMPDH1 (inosine monophosphate dehydrogenase 1)
- IMPDH2 (inosine monophosphate dehydrogenase 2)
- PAICS (phosphoribosylaminoimidazole carboxylase and phosphoribosylaminoimidazolesuccinocarboxamide synthase)
- PFAS (phosphoribosylformylglycinamidine synthase)
- PPAT (phosphoribosyl pyrophosphate amidotransferase)

Link: http://www.reactome.org/PathwayBrowser/#/R-HSA-73817
